Conventional dendritic cell 2(cDC2), Pancreas, Pancreatic Ductal Adenocarcinoma
Homo sapiens, CellMarker 2.0

Papers: Identification, Validation, and Utilization of Immune Cells in Pancreatic Ductal Adenocarcinoma Based on Marker Genes. Frontiers in immunology 2021 (PMID 33986743)
Tissue: Pancreas
Condition: Pancreatic Ductal Adenocarcinoma

Marker genes (2):
- ITGAM (integrin subunit alpha M): experiment (PMID 33986743)
- ITGAX (integrin subunit alpha X): experiment (PMID 33986743)
